SNORD16 (Homo sapiens): relations recorded in curated interaction databases

SNORD16 interacts with RNA18S5 (IntAct) [PMID 27184079]; SNORD83A (IntAct) [PMID 27184079]; TRIM25 (BioGRID) [PMID 29117863].